Organism: Sus scrofa
Source: Gene Ontology annotations
Aspect: biological process
Evidence codes: IBA biological aspect of ancestor; IEA electronic annotation

Genes annotated directly (1):
- SCN7A: involved in, IBA; IEA

Genes annotated directly: involved in, IEA (7):
ATP1A1 EDNRA EDNRB SCNN1A SCNN1B SCNN1G SLC9B2

Further genes annotated to more specific terms (13):
A0A287AXL4 ATP12A ATP1A2 ATP1A3 ATP1A4 ATP1B1 ATP1B2 ATP1B3 ATP4A ATP4B SLC8A1 SLC9A1 SLC9A3

GO term: sodium ion homeostasis
Any process involved in the maintenance of an internal steady state of sodium ions within an organism or cell.
Identifier: GO:0055078
Parent terms: is a monoatomic cation homeostasis; is a inorganic ion homeostasis
Child terms with annotated genes: intracellular sodium ion homeostasis (17); renal sodium excretion (1)
